Organism: Homo sapiens
Source: Human Phenotype Ontology gene annotations

Genes with this phenotype in their diseases (6):
- ABL1 (ABL proto-oncogene 1, non-receptor tyrosine kinase): congenital heart defects and skeletal malformations syndrome (OMIM:617602, 2/6)
- B3GALT6 (beta-1,3-galactosyltransferase 6): B3GALT6-related spondylodysplastic Ehlers-Danlos syndrome (ORPHA:536467, occasional)
- COL3A1 (collagen type III alpha 1 chain): autosomal dominant Ehlers-Danlos syndrome, vascular type (OMIM:130050, 2/5)
- FLCN (folliculin): Birt-Hogg-Dubé syndrome (ORPHA:122, frequent)
- MAU2 (MAU2 sister chromatid cohesion factor): Cornelia de Lange syndrome 7 (OMIM:621570, 1/1)
- PRDM10 (PR/SET domain 10): Birt-Hogg-Dubé syndrome (ORPHA:122, frequent)

Phenotype: Repeated pneumothoraces
Identifier: HP:0006522
Synonyms: Repeated pneumothorax
Parent terms: is a Pneumothorax
